Muscle eye brain disease
Homo sapiens, Enrichr library Rare Diseases GeneRIF ARCHS4 Predictions

Set type: genes associated with a disease
Resource: https://www.ncbi.nlm.nih.gov/gene/about-generif

Genes (200):
ABLIM2, ABRA, AC013461.1, ACTA1, ACTN2, ACTN3, ADPRHL1, ADSS1, AGL, ALPK3, AMOTL1, AMPD1, ANKRD2, ANKRD23, APOBEC2, ART1, ART3, ASB10, ASB11, ASB2, ASB5, ATP2A1, ATP2A2, BIN1, BTBD1,
C10orf71, CA3, CACNA1S, CACNB1, CACNG1, CALML6, CAND2, CAP2, CASQ1, CAVIN4, CDC42BPB, CH17-472G23.4, CKM, CKMT2, CLIC5, CMYA5, COQ8A, CORO6, COX6A2, CSRP3, DCAF6, DES, DHRS7C, DUSP13B, DUSP29,
EEF1A2, ENO3, FBP2, FBXO32, FBXO40, FHL1, FHL3, FITM1, FXYD1, FYCO1, GPD1L, GYS1, HDLBP, HHATL, HJV, HRC, HSPB2-C11orf52, HSPB6, HSPB8, JPH1, JPH2, KBTBD12, KCNJ12, KIF13A, KIF1C,
KLHL31, KLHL38, KLHL40, KLHL41, LAMB2, LDB3, LDHD, LMCD1, LMOD2, LRRC14B, LRRC2, LRRC20, LRRC39, MAP4, MAST2, MB, MFN2, MSS51, MYADML2, MYBPC1, MYBPC2, MYF6, MYH1, MYH2, MYH7,
MYL1, MYL11, MYL3, MYLK2, MYO18A, MYO18B, MYOM1, MYOM2, MYOM3, MYOT, MYOZ1, MYOZ3, MYPN, NEB, NFE2L1, NRAP, NT5C1A, OBSCN, OGDH, OPTN, PACSIN3, PDE4DIP, PDLIM3, PEBP4, PERM1,
PFKFB1, PFKM, PGAM2, PGM1, PHKA1, PLPP7, PPDPFL, PPP1R3A, PPP1R3C, PRKACA, PRKAG3, PROB1, PTP4A3, PYGM, RBM24, RP11-451G4.2, RP11-766F14.2, RPL3L, RPL7P3, RTN2, RYR1, SAMD4A, SCN4A, SEMA6C, SETD7,
SGCA, SGCG, SH3BGR, SHISA4, SLC25A4, SLN, SMCO1, SMPX, SMTNL1, SMTNL2, SMYD1, SNTA1, SPEG, SRL, SRPK3, STAC3, STYXL2, SVIL, SYNM, SYNPO, SYNPO2L, SYPL2, TACC2, TCAP, TCEA3,
TEAD1, TMEM38A, TMEM52, TMOD4, TNNC1, TNNC2, TNNI1, TNNI2, TNNT1, TNNT3, TOM1L2, TPM2, TRDN, TRIM54, TTN, TXLNB, UCP3, UNC45B, USP13, VGLL2, WI2-1896O14.1, XIRP1, XIRP2, YIPF7, ZBTB47
